cellular response to amino acid stimulus
Pseudomonas aeruginosa PAO1, Gene Ontology annotations

Any process that results in a change in state or activity of a cell (in terms of movement, secretion, enzyme production, gene expression, etc.) as a result of an amino acid stimulus. An amino acid is a carboxylic acids containing one or more amino groups.

Identifier: GO:0071230
Synonyms: cellular response to amino acid
Parent terms: is a response to amino acid; is a cellular response to acid chemical
Aspect: biological process
Evidence codes: IDA direct assay

Genes annotated directly (2):
- carB (carbamoyl phosphate synthase large subunit): involved in, IDA PMID:8169201
- carA (carbamoyl phosphate synthase small subunit): involved in, IDA PMID:8169201
